GSTM1
Homo sapiens, miEAA, NPInter mature

microRNAs (5):
hsa-miR-1252-5p, hsa-miR-205-3p, hsa-miR-493-3p, hsa-miR-3166, hsa-miR-3185
